# ALX1 (ALX homeobox 1)

Organism: Homo sapiens
Source: DoRothEA, low-confidence levels D and E
Confidence scale: A (highest, curated) to E (lowest, predicted from motifs or co-expression)

Confidence E, positive mode of regulation (764):
NBEA, INTS3, DPP8, DNAJC1, CEPT1, PCDH18, DZIP3, CSTF2T, ATP11B, GABRB3, GPC6, P2RY12, SUSD6, SLC41A2, ODF4, PCMTD1, OR5P3, WDR7, ETF1, PPP1R11, PATE4, ZNF622, HEG1, ZNF219, MYCBP2,
GRB14, OSBPL5, ERCC4, ZNF215, ATOSA, LONRF2, CSNK1A1, MUC20, EYS, CTDSPL2, LRTM1, INTU, OR4C3, PRICKLE1, MTREX, FABP2, SEC24D, RCOR3, TCF12, FIP1L1, ART3, NIPAL1, PPEF2, GNGT1, VCL,
ZGRF1, USP47, OSBPL1A, ITPR1, CCDC91, DMD, WDR37, TRA2A, PCNX2, MEMO1, ALG14, TG, GALNT14, TMC1, MTMR4, KCNN3, COL4A6, CCR6, DICER1, LDB1, DUS4L, PCDHA9, PMEPA1, SLAMF6, EDA,
NPC1, NONO, TNIK, CLEC2B, VARS2, CTNND1, CD96, LRTM3, FRYL, TMPRSS15, QSER1, ABTB3, RAX2, CPNE3, OR5K2, SLC51A, API5, CHN1, SLCO1B3, JHY, OR8G1, PCDHA1, FAM120AOS, TPD52, SENP1,
GFM1, TLE3, DDI2, PRPF18, MYO9A, AUTS2, GOLM1, UBE2K, CLIP1, RBMY1F, PGK1, APLF, MIR1915HG, ACSM3, PLEKHA5, SGCG, TSTD3P, ATP11C, MBNL1, MYOCD, KLHL12, SLC43A1, OPA3, HTR3D, VWA3B,
MCTS1, CRYGC, BRCC3, FRMD4A, SLC17A2, TRIM51, LGALS8, SHOX2, SEC23A, WTAP, ALG10, OR10G2, NME4, MTFP1, SERPINB9, SMIM8, ADD1, BTN3A2, TFDP2, VANGL2, OR4C46, LSM12, HDAC9, TLR2, ZNF510,
AKIRIN2, ENAH, IL24, DCT, UBE3B, UNC5CL, IDH3A, IFNGR2, ADAMTS9, SLIT3, BAZ1A, TYW1B, ITGA7, ATP5F1A, KIF2A, IQCF2, TRIM38, ZMYND8, RPTN, DHRS7, GRIK1, SORL1, LONP2, MYO1H, DBX1,
CD36, TRDN, ZFP64, LRIF1, H4C7, SLU7, NLRC4, FN1, RBL2, AGTPBP1, NSD1, COXFA4L3, POLR3B, COL10A1, ITGA4, PPP1R12A, RYR1, CPED1, SCMH1, KLHL34, RIMS1, MYO3B, EVI2A, OR10X1, CLASP2,
PDHA1, H3C1, LRRC49, COPS2, ERC2, TRMT9B, OTUD7A, ARHGAP32, HSPD1, CNTRL, TXNRD1, AXDND1, HIKESHI, IFIT5, MARCHF11, CHI3L1, OR13H1, DLD, CYLD, SYTL4, RS1, MOAP1, BACE2, BTBD3, SLC35C1,
PPARG, OR8J3, CCNL1, KLHL29, MAB21L1, SQOR, TAAR8, CRHBP, TASOR, DTNA, TMEM26, RFPL4A, SLC52A1, RPS19BP1, RAPGEF2, MAP3K7, LOXHD1, PREPL, DRC3, SPCS3, SLAMF7, TMEM219, AGR3, MARCKS, AKR7L,
PAMR1, CDH17, OC90, PAN3, PRR20C, FAM218A, MKRN3, CHMP7, BTN3A1, PLD1, GPR68, PRR20E, PBRM1, SIGLEC10, TMEM244, DEFB119, SNX3, DRGX, IMMT, QTGAL, CARD10, SLC5A12, ZMYM5, ALCAM, HMGCR,
RTN1, KCTD3, KBTBD11, PNLIP, GRWD1, ZNF384, BTNL8, DIP2C, VNN1, GPALPP1, LAMB1, PLPP6, TAF7L, MMRN1, FRMD6, ARL4D, TGFBR3, TMEM263, PLXNC1, AGBL5, AMY2B, CTNNAL1, RPS6KA6, LRRC66, SPTBN1,
SMNDC1, CD302, MR1, ZNG1F, H4C12, OR4F4, SCN3A, HTN3, CD14, UBR3, H3C12, USP9Y, AK2, NCALD, KRT1, ZAR1L, MDS2, HNRNPR, PNLIPRP1, KRABD1, TK2, FGD3, CHD7, NXPH1, NIPSNAP3A,
EFCAB7, ACAD11, NABP1, TMTC1, PFDN4, DLGAP1, MBD3L1, DAZAP2, STARD13, ZSCAN10, CDK19, CLVS2, CXCL13, HOOK1, NLGN2, SBDS, ZNG1E, LSM6, FAM236B, RIMS2, MMS22L, GOLGA8N, CDK5, CA1, LNPEP,
NNMT, GPM6B, CCNB1IP1, PTCD3, CCDC190, LHFPL1, PDE11A, CDK13, FCGR3B, GOLGA8M, ATF7IP, PROX2, MRPS28, NEDD4L, TAFA2, MIR9-1HG, LINC03043, RABGAP1L, PTH2R, CLLU1-AS1, ANKS1A, UGP2, CTNNBL1, ALG10B, PALLD,
KCNH1, TMEM179, UPK1B, DCX, RHAG, DSE, TBR1, REPIN1, ANGPTL6, BTBD10, PTDSS1, STAP1, ARPP21, MAEL, CHIC1, KRTAP26-1, TFAP2D, RIPK2, MAP4K4, ACAD10, MYH4, ARMC3, ALB, SMG1, FBXW7,
RAE1, PCCB, LMAN2L, KLHDC2, MFSD6, ZNF692, THAP1, GOLGA8R, RFX3, PRR23D1, OR11H4, IRX4, TYW1, ZFYVE16, AZI2, MESP2, SGCB, LAMA3, ZFHX3, OR10AG1, TRMT11, CMTR1, DOCK9, IGHMBP2, DAB1,
RAP1B, BCL9, ZNF436, DHX32, AMELY, OSTC, PPHLN1, CDS1, SHROOM3, SEPTIN6, ERVV-1, ADGRE1, CENPE, PCGF3, TM4SF4, HDAC7, THTPA, DCAF17, CCDC172, MTHFD2L, DNM3, DNAJC2, SMG6, PRKG1, CNP,
TRAM1L1, KIAA1217, JAM3, PCDHA11, CBLB, SPEF2, SENP7, STON2, RB1, CLEC4D, LARP1B, CFAP47, ABHD3, TERB2, ARHGAP12, NFKBIZ, NBEAL1, CHST11, PDE1A, ABCA1, ODAPH, TAAR5, LIX1, TMPRSS3, TMX4,
TEK, ACTR3C, TMEM232, SLC46A3, RPS23, WAPL, NR2C1, TLR10, CLPB, ZNF407, SLC71A2, ELF2, IL17F, NCOA6, OR4F17, USP31, SLC67A1-AS, TANK, CHRNA4, PITHD1, ARAP2, MTHFS, COL14A1, RECK, MLIP,
ZNF853, SARS1, LARP7, OR52N4, USP25, VEZT, PNLIPRP3, BCLAF3, ANKRD36, TOGARAM2, CD320, LYG2, NEK11, ST8SIA3, DYRK1A, OR5B12, ZBTB20, GPR65, GFI1, SLCO1B1, LYPD6B, FBXO9, CDCA7L, CDC7, RNGTT,
HNF1B, MYOG, DHRS2, MITF, MCTP1, COPB1, ANGPTL2, SP8, LATS1, TPX2, KIF25, FNDC3A, FNTB, RIPOR3, NXF3, OR4C13, PPEF1, SCN1A, TUSC3, TMPRSS11E, UGT2A1, ZNF107, PCLO, NXF1, SRSF3,
ANAPC16, SLCO1A2, GCNT2, CCDC198, TUB, FCGR3A, SEC23B, ATP6AP1L, OR4F5, PGBD5, PJVK, ARL13A, MYF6, LBX1, C6orf58, SLC4A2, CAST, ZMAT1, NINL, CMTM4, TEX47, BAAT, CHRNE, SAMD9L, MPP2,
NDUFS1, FOXP2, ZNF587, CLCN5, TEX15, DZIP1, GALK2, LCA5L, ELF1, HFE, SLC13A3, RAD51AP2, SRA1, SLC26A10P, BHLHE40, C9orf40, KCNT2, MSI2, ELMO1, LAIR2, CCL17, KMT2E, CYP20A1, MRPL22, PPP1R8,
WASHC1, HIF1AN, IL19, NATD1, DEFB114, CLIP4, PFKP, TRIM36, VPS37A, GPC5, DENND5B, CDKN2C, DLC1, CASZ1, MEDAG, STIM2, TNKS, CFAP61, WWC2, DHX15, ATP7B, MTG1, GOLGA8O, PPP1R1B, AADACL2,
OR2AT4, TMEM126A, MRLN, CDH19, RNLS, SOX15, TLE4, LPCAT2, UBA5, MDGA2, SCHIP1, RGS7BP, AKAP17A, CDK15, IL22, KIAA0319, ATP12A, AMELX, CCDC88A, ZRANB1, NTM, MROH9, EFHC1, AANAT, PRMT8,
ADH1A, NME9, PGM2L1, BABAM1, METTL24, CFAP91, CABLES1, CEP85L, SOSTDC1, DCTN2, SLC6A13, RGS12, MEPE, WDHD1, MYB, ZNF780A, IRX5, MALSU1, INTS6, OR13A1, ESCO2, TMC3, VTCN1, ATAD5, CSGALNACT1,
PHF20L1, PICALM, PLEKHA7, HABP2, DNAJC6, HS3ST5, RPRD1A, ABCG1, RBMS1, SGCD, ADAM20, SLC12A1, CUX2, BFAR, RAB27A, CDCA7, RANBP9, OR6C3, GON4L, MTF2, PRKACB, MGAT4C, ALPP, IL17RD, MARK3,
PIK3CG, SERAC1, PPP4R3A, TBC1D5, DOCK10, KLF7, C5orf63, EVI2B, ICE2, FAR2, RBFOX1, SEL1L3, HMGA1, HDC, RFTN1, ATP6V0D1, MYH11, VWA8, KLHL5, GULP1, EOMES, H2BC5, SIPA1L1, PRSS56, GOLGA8J,
YJU2B, CNIH1, KRTAP20-2, SVEP1, WDR93, CYFIP2, MCF2, MYO18B, ABCC4, CCDC81, NCOA2, SETD4, GARNL3, CEP290, MLLT10, LAIR1, MGST1, ZNF217, ABCA13, KANK1, ANXA10, PSMG4, RETNLB, CDK8, CCR8,
YKT6, PATJ, FCER1A, RAB30, DEFB113, IL38, BLTP1, RABEP2, TRIML2, CACNA1D, HRH2, RIT2, NTRK2, BTN3A3
